GO term: lipid carrier activity
Species: Saccharomyces cerevisiae S288C
Database: Gene Ontology annotations
Description: Directly binding to a specific lipid and delivering it either to an acceptor molecule or to a specific location.
Identifier: GO:0005319
Parent terms: is a molecular carrier activity
Child terms with annotated genes: lipid transfer activity (31); intramembrane lipid carrier activity (14)
Aspect: molecular function
Evidence codes: IDA direct assay

Genes annotated directly (1):
- NVJ2 (Nvj2p): enables, IDA (part of ER to Golgi ceramide transport; occurs in endoplasmic reticulum-Golgi intermediate compartment membrane) PMID:28011845

Further genes annotated to more specific terms (44):
AIM25, ANY1, ATG2, ATG9, BOI1, BOI2, CDC50, CSF1, CSR1, DNF1, DNF2, DNF3, DRS2, HES1, IST2, KES1, LAM4, LAM5, LAM6, LEM3, MDM12, MMM1, NEO1, NPC2, OSH2,
OSH3, OSH6, OSH7, PDR16, PDR17, POR1, RFT1, SEC14, SFH5, SVF1, SWH1, UPS1, UPS2, UPS3, VPS13, YDR222W, YKL091C, YLR225C, YSP2
